# EPOTHILONE D

Organism: Homo sapiens
Source: Harmonizome dataset DGIdb Drug Targets 2026
Set type: drug
Association: protein-drug associations by data aggregation and curation
Measurement: association by data aggregation

An epothilone that has formula C27H41NO5S. (Chemical Entities of Biological Interest Ontology, CHEBI_29579)

Genes (16):
- TUBB1 (tubulin beta 1 class VI)
- TUBB2B (tubulin beta 2B class IIb)
- TUBA3E (tubulin alpha 3e)
- TUBA3C (tubulin alpha 3c)
- TUBB4A (tubulin beta 4A class IVa)
- TUBA1C (tubulin alpha 1c)
- TUBB3 (tubulin beta 3 class III)
- TUBB6 (tubulin beta 6 class V)
- TUBB8 (tubulin beta 8 class VIII)
- TUBA1B (tubulin alpha 1b)
- TUBA4A (tubulin alpha 4a)
- TUBB4B (tubulin beta 4B class IVb)
- TUBA1A (tubulin alpha 1a)
- TUBB2A (tubulin beta 2A class IIa)
- ABCB1 (ATP binding cassette subfamily B member 1)
- TUBB (tubulin beta class I)

Link: https://dgidb.org/results?searchType=drug&searchTerms=EPOTHILONE D
